posterior commissure morphogenesis
Danio rerio, ZFIN single-gene phenotypes, by affected structure or process

Generation of a long process of a CNS neuron, that carries efferent (outgoing) action potentials from the cell body in the midbrain towards target cells in the diencephalon.

Identifier: GO:0021961
Parent terms: is a central nervous system projection neuron axonogenesis
Aspect: biological process

Genes whose perturbation gives this phenotype (2):
- cnr1 (cannabinoid receptor 1): (disrupted) WT + MO2-cnr1 ZDB-PUB-080408-12
- ncam1a (neural cell adhesion molecule 1a): (disrupted) WT + MO1-ncam1a ZDB-PUB-110907-37
